# FOXD3 (forkhead box D3)

Organism: Homo sapiens
Source: ChEA3 tissue library, circulatory
Content: genes co-expressed with the factor in samples of this tissue

Co-expressed genes (300):
TAS2R2, RP11-96L14.8, RP11-754I20.1, RP1-63P18.2, CYP4F33P, ALPG, AC005758.1, RP11-427E4.1, IGSF3, DND1, RP11-145A3.4, RP1-152L7.8, TMEM89, RP1-85D24.3, NR5A1, RP13-644M16.1, RP5-1003J2.4, CT45A10, RP11-811I15.1, GNG13, RP11-570J4.1, RP11-466C23.5, RP11-369K17.2, CH507-216K13.1, RBM22P3,
AC079753.5, MMP20, ACTL7B, GREP1, FRG2JP, XK, SACK1B, LHX3, SHD, RP11-468E2.6, KRT223P, PES1P1, CTC-512J12.7, CA10, DSC3, CLDN9, UCN2, MACROD2, SNX18P13, FOXD4L1, DBNDD2, RP11-339F13.2, RP11-173M1.5, PRKAG2, SCN7A,
TMEM14DP, CTAGE4, SLC17A1, GRIN2C, AGT, RP11-9M16.3, PROK1, MT1M, RP1-125I3.4, MT1X, CELSR2, RP11-133N21.12, EPHA6, NMD3P1, RP11-342M1.7, NETO1, RP11-20D14.4, PLP1, SCGB1A1, USP43, RP11-848P1.7, RBP3, AKR7A3, UGT8, SFMBT1,
RP11-496I2.5, RBM28, TUBB8B, SPATA32, WDR59, FAM25A, FTH1P19, RP11-121C6.4, RP11-132A1.6, SPMAP2, AF001550.9, ADGRB1, S100A1, SRD5A1, WWOX, NUP210, RP3-406C18.2, SNX15, AC013467.1, CAPSL, MC1R, POLE, LMX1B, RP11-392E22.5, NKX2-5,
RARRES2P6, ATP5F1AP10, DUX4L28, RP11-561N12.1, PSMB11, DOK7, SEPTIN14P12, MLF1, MTG2, RP11-536C10.3, DPT, ZBED2, RPL39P34, CATSPERQ, KRT83, CDC42BPG, EMILIN3, KRT8P17, KLHDC4, RP1-34B20.4, PAX2, NSG2, VSTM2A, MPP3, TPM3P9,
MAB21L3, MT1JP, SCGB2B2, PRKAB1, ASTN2, RIPK4, GRHL1, TP73, POU5F1, MTRNR2L7, CYP27B1, AQP8, RSPH4A, COQ8A, AC024937.2, QPRT, OR2AT1P, MANEAL, TMEM278, NDUFAF6, SPP2, FBXO15, B4GALNT1, ADAMTSL3, UGT2B7,
RAB19, ACTR3B, RHOF, CD70, SCN4B, RASGEF1C, RP11-50D9.4, FSIP2, IFNA12P, CMC2, CRIPAK, CTAGE8, ARTN, WFDC11, SPATA33, ELFN2, NRXN1, SP5, CES1P2, S100A5, RP11-452J6.2, AC090945.1, UBE2V2P3, DDX27, AC010967.1,
FAM228B, RIMKLA, IFNLR1, WDR62, SLC48A1, RBM11, DDR1, MNX1, NBEAP3, RP11-551L14.8, CTC-563A5.4, SLCO4A1, RP11-47I22.4, HMGB1P28, PTPN3, ELFN1, TMEM212, ZBED10P, SYP, CDS1, LARGE2, C1QTNF12, AC018892.9, MTRF1LP1, LHX1,
P2RX2, AC254788.1, KLHL14, CLPSL2, PLEKHG4B, C8G, KHDC1L, RP11-526A4.1, C10orf55, TRMU, ARHGAP33, TSSK3, RP11-501C14.7, MTATP6P22, MTRNR2L5, DGCR5, TGFA, OR7G2, RP11-478H13.4, AC006445.1, THBS4, HNF1B, AC005237.2, LSR, RP11-250H24.2,
CLCN2, HLF, CDK3, FCRL5, RPRML, CLDN1, RPL35AP26, CYP27C1, ZIC2, DOCK3, IQCF3, KCNK10, PAXIP1, CASZ1, FAM209A, BEGAIN, CADM2, SPTLC3, CHODL, KRT8, MTND1P19, LRRN4, ATP9B, FAM81A, ENTPD2,
SYT8, POTEC, CTBP2P7, SLC5A7, NRG2, CDK5RAP1, RPS6KA1, OVOL2, CALB1, CYP4F29P, OMD, CRPP1, ENO3, HTN3, AC004004.2, AC118758.1, E2F2, PAQR6, PDZK1IP1, MTRNR2L11, MT2A, FIGN, FAM229A, SUMO2P8, RP13-492C18.2,
PKP3, CTSV, CMTM2, DNTTIP2, MT1E, GPRC5D, TINAG, RIMS3, RPL35AP30, DIP2C-AS1, KIAA1328, DLX1, ARHGEF16, NDUFAF5, MARK2P17, IGHV1-69, GUCY1A2, DPH1, EXOGP1, AC104389.31, DNAAF3, RPL39P29, HMCN2, IGLV3-27, RECQL4
